Gene set: MP_ABNORMAL_MESODERM_MORPHOLOGY
Species: Mus musculus
Database: MSigDB 2026.2.Mm, Mammalian Phenotype Ontology
Description: any structural anomaly of the middle germ layer of the embryo, between the endoderm and ectoderm
Exact source: MP:0014141

Members (120):
- Acvr1 (activin A receptor, type 1)
- Acvr1b (activin A receptor, type 1B)
- Adam10 (a disintegrin and metallopeptidase domain 10)
- Adamts9 (ADAM metallopeptidase with thrombospondin type 1 motif 9)
- Amn (amnionless)
- Arc (activity regulated cytoskeletal-associated protein)
- Arid1a (AT-rich interaction domain 1A)
- Armc5 (armadillo repeat containing 5)
- Axin1 (axin 1)
- Bmp4 (bone morphogenetic protein 4)
- Bmp5 (bone morphogenetic protein 5)
- Bmpr1a (bone morphogenetic protein receptor, type 1A)
- Bmpr2 (bone morphogenetic protein receptor type 2)
- Bptf (bromodomain PHD finger transcription factor)
- Brca1 (breast cancer 1, early onset)
- Chd8 (chromodomain helicase DNA binding protein 8)
- Chrd (chordin)
- Cluap1
- Cops3 (COP9 signalosome subunit 3)
- Cripto (cripto, EGF-CFC family member)
- Ctnnb1 (catenin beta 1)
- Dact1 (dishevelled-binding antagonist of beta-catenin 1)
- Ddx11 (DEAD/H box helicase 11)
- Dhx9 (DExH-box helicase 9)
- Dll1 (delta like canonical Notch ligand 1)
- Dll3 (delta like canonical Notch ligand 3)
- Drap1 (DR1 associated protein 1)
- Dync2li1 (dynein cytoplasmic 2 light intermediate chain 1)
- Ecsit (ECSIT signalling integrator)
- Eif4g2 (eukaryotic translation initiation factor 4, gamma 2)
- Elf5 (E74-like factor 5)
- Eomes (eomesodermin)
- Epb41l5 (erythrocyte membrane protein band 4.1 like 5)
- Epha2 (Eph receptor A2)
- Exoc4 (exocyst complex component 4)
- Exosc1 (exosome component 1)
- Ext1 (exostosin glycosyltransferase 1)
- Ext2 (exostosin glycosyltransferase 2)
- Fdxr (ferredoxin reductase)
- Fgf8 (fibroblast growth factor 8)
- Fgfr1 (fibroblast growth factor receptor 1)
- Fn1 (fibronectin 1)
- Foxa2 (forkhead box A2)
- Foxd3 (forkhead box D3)
- Foxf1 (forkhead box F1)
- Foxh1 (forkhead box H1)
- G6pdx (glucose-6-phosphate dehydrogenase X-linked)
- Gclc (glutamate-cysteine ligase, catalytic subunit)
- Gdf3 (growth differentiation factor 3)
- Gng5 (G protein subunit gamma 5)
- Gnpnat1 (glucosamine-phosphate N-acetyltransferase 1)
- Gt(ROSA)26Sor (gene trap ROSA 26, Philippe Soriano)
- Hira (histone cell cycle regulator)
- Hnf4a (hepatic nuclear factor 4, alpha)
- Isl1 (ISL1 transcription factor, LIM/homeodomain)
- Itga5 (integrin alpha 5 (fibronectin receptor alpha))
- Kat2a (K(lysine) acetyltransferase 2A)
- Kmt2a (lysine (K)-specific methyltransferase 2A)
- Lhx1 (LIM homeobox protein 1)
- Lrp6 (low density lipoprotein receptor-related protein 6)
- Macf1 (microtubule-actin crosslinking factor 1)
- Mecom (MDS1 and EVI1 complex locus)
- Mesd (mesoderm development LRP chaperone)
- Mesp1 (mesoderm posterior 1)
- Mesp2 (mesoderm posterior 2)
- Metap2 (methionine aminopeptidase 2)
- Mib1 (MIB E3 ubiquitin protein ligase 1)
- Mixl1 (Mix paired-like homeobox)
- Msgn1 (mesogenin 1)
- Mtch2 (mitochondrial carrier 2)
- Myl1 (myosin, light polypeptide 1)
- Nckap1 (NCK-associated protein 1)
- Nf2 (neurofibromin 2)
- Nfe2l1 (nuclear factor, erythroid derived 2,-like 1)
- Nodal (nodal growth differentiation factor)
- Nsd1 (nuclear receptor-binding SET-domain protein 1)
- Nup133 (nucleoporin 133)
- Otx2 (orthodenticle homeobox 2)
- Pax2 (paired box 2)
- Pdpk1 (3-phosphoinositide dependent protein kinase 1)
- Pierce1 (piercer of microtubule wall 1)
- Pik3c3 (phosphatidylinositol 3-kinase catalytic subunit type 3)
- Pitx2 (paired-like homeodomain transcription factor 2)
- Pknox1 (Pbx/knotted 1 homeobox)
- Plpp3 (phospholipid phosphatase 3)
- Pofut2 (protein O-fucosyltransferase 2)
- Poglut1 (protein O-glucosyltransferase 1)
- Ppp1r35 (protein phosphatase 1, regulatory subunit 35)
- Ppp1r8 (protein phosphatase 1, regulatory subunit 8)
- Ppp2ca (protein phosphatase 2 (formerly 2A), catalytic subunit, alpha isoform)
- Prickle1 (prickle planar cell polarity protein 1)
- Prkar1a (protein kinase, cAMP dependent regulatory, type I, alpha)
- Ptpn11 (protein tyrosine phosphatase, non-receptor type 11)
- Rac1 (Rac family small GTPase 1)
- Rad51 (RAD51 recombinase)
- Rtel1 (regulator of telomere elongation helicase 1)
- Ski (ski proto-oncogene)
- Slc31a1 (solute carrier family 31, member 1)
- Smad2 (SMAD family member 2)
- Smad4 (SMAD family member 4)
- Srf (serum response factor)
- Stat3 (signal transducer and activator of transcription 3)
- Supt20 (SPT20 SAGA complex component)
- T (brachyury, T-box transcription factor T)
- Tbx6 (T-box 6)
- Tcf15 (transcription factor 15)
- Tcf7l1 (transcription factor 7 like 1 (T cell specific, HMG box))
- Tenm4 (teneurin transmembrane protein 4)
- Tfap2c (transcription factor AP-2, gamma)
- Tjp2 (tight junction protein 2)
- Trim28 (tripartite motif-containing 28)
- Trim59 (tripartite motif-containing 59)
- Tsg101 (tumor susceptibility gene 101)
- Ubiad1 (UbiA prenyltransferase domain containing 1)
- Vps41 (VPS41 HOPS complex subunit)
- Wls (wntless WNT ligand secretion mediator)
- Wnt3 (WNT family member 3)
- Wnt5a (WNT family member 5A)
- Xrcc1 (X-ray repair complementing 1)
- Zfp568 (zinc finger protein 568)
